# ribonuclease P RNA binding

Organism: Homo sapiens
Source: Harmonizome dataset GO Molecular Function Annotations 2023
Set type: molecular function
Association: gene-molecular function associations from curated gene annotations
Measurement: association by literature curation

Interacting selectively and non-covalently with the RNA subunit of ribonuclease P. (Gene Ontology, GO_0033204)

Genes (10):
- RPP40 (ribonuclease P/MRP subunit p40)
- RPP21 (ribonuclease P subunit p21)
- RPP38 (ribonuclease P/MRP subunit p38)
- POP7 (POP7 ribonuclease P/MRP subunit)
- POP1 (POP1 ribonuclease P/MRP subunit)
- POP4 (POP4 ribonuclease P/MRP subunit)
- RPP25 (ribonuclease P/MRP subunit p25)
- RPP30 (ribonuclease P/MRP subunit p30)
- POP5 (POP5 ribonuclease P/MRP subunit)
- RPP14 (ribonuclease P/MRP subunit p14)

Link: http://amigo.geneontology.org/amigo/term/GO:0033204
